developmental delay, dysmorphic facies, and brain anomalies
Homo sapiens, Rat Genome Database disease ontology annotations

An autosomal dominant intellectual developmental disorder characterized by global developmental delay with impaired intellectual development, speech delay, nonspecific dysmorphic facial features, hypotonia, and impaired overall growth with small head circumference that has material basis in heterozygous mutation in the U2AF2 gene on chromosome 19q13.

Identifier: DOID:0060933
Synonyms: DEVDFB; U2AF2-RELATED DISORDERS
Parent terms: is a autosomal dominant intellectual developmental disorder; is a Facies; is a Nervous System Malformations
Evidence codes: IAGP association of genotype and phenotype

Genes annotated directly (1):
- U2AF2 (U2 small nuclear RNA auxiliary factor 2): IAGP from ClinVar; IAGP from OMIM; IAGP from ClinVar PMID:25741868
